Organism: Homo sapiens
Source: Enrichr library Orphanet Augmented 2021
Set type: genes associated with a disease
Resource: http://www.orphadata.org/

Genes (109):
ABCD1P5 AC005255 AC114783 AKR1B1 AP1S2 BFSP2 BSX C10orf120 C16orf78 C1orf54 CCDC42 CELF2 CHST2 CLRN2 CMTM3 CPXM1 CRYBA4 CRYBB1 CRYBB2 CRYGA CRYGB CRYGC CRYGD CRYGEP CRYGFP
CYTL1 DEFB118 DUX4L21 DUX4L45 EMP3 ETV3L FAM231C FAM47B FYN GJA3 GJA8 GNG2 GYPC IFFO1 IFI27L2 IFNA7 KCNK18 LEFTY2 LELP1 LIMD2 LINC02914 MAF MOS MSC MSN
NTMT2 OR10A7 OR10C1 OR10G3 OR10H3 OR10H4 OR10J1 OR10J3 OR11G2 OR11H2 OR14J1 OR1I1 OR1S2 OR2G2 OR2J1 OR2M7 OR2T12 OR2T7 OR2U1P OR2Y1 OR4C5 OR4D11 OR4D2 OR4D9 OR4K5
OR4M1 OR5AP2 OR6C3 OR6C75 OR7C2 OR7D4 OR7G2 OR7G3 OR8H2 OR9Q2 PLEKHO1 POM121L10P POM121L3P POMC PRAMEF27 PSKH2 RAB33A RANGRF SLC35G4 SLC7A3 SLC9B1P2 SPANXN2 SUN5 TAAR5 TAAR9
TEKTL1 TRIM64C TRIM64DP UBTFL2 UTF1 VIM WIPF1 ZNF646P1 ZNRF4

Set: Pulverulent cataract ORPHA:98984
